Organism: Homo sapiens
Source: miEAA, miRTarBase mature

microRNAs (11):
- hsa-miR-877-5p
- hsa-miR-6756-5p
- hsa-miR-4648
- hsa-miR-3661
- hsa-miR-744-5p
- hsa-miR-3195
- hsa-miR-769-3p
- hsa-miR-6809-5p
- hsa-miR-631
- hsa-miR-6766-5p
- hsa-miR-92b-5p

microRNA set: RNASEK
